Organism: Homo sapiens
Source: HGNC gene groups

Members (6):
REEP3, REEP5, REEP1, REEP6, REEP4, REEP2

Gene group: Receptor accessory proteins (REEP)
References: PMID:24098485.
Identifier: HGNC group 717
Parent terms: subgroup of YIP superfamily
